Organism: Homo sapiens
Source: MSigDB 2026.2.Hs, GO cellular component

Members (46):
HCN2 KCNC2 GABRE GABRA5 GABRA1 CACNG8 AKAP5 DRD1 GPER1 ATP2B2 MPP2 SGCE SHISA9 SLC12A5 LAMP5 DDN DAGLA SHISA6 PPP1R9B SHISA8 TRPV1 ATF4 GABRG1 OPRD1 GABRA2
INSR GABRA6 KCNC1 GABRG3 GABRA3 TACR3 SLC9A5 LRRC4C KCNC4 THY1 HCN1 SHISA7 ICAM5 HPCA ATP6AP2 GABRA4 KCNC3 CLCN2 GABRG2 GRIA1 KCNB1

Gene set: GOCC_DENDRITE_MEMBRANE
dendrite membrane
Exact source: GO:0032590
